scutellum
Homo sapiens, Harmonizome dataset TISSUES Text-mining Tissue Protein Expression Evidence Scores

The single cotyledon in monocotyledon seeds such as grass seeds. (BRENDA Tissue and Enzyme Source Ontology, BTO_0001223)

Set type: tissue
Association: protein-tissue associations from automated text-mining of biomedical literature
Measurement: association by text-mining

Genes (86):
ADH1A ASIC5 NOTUM CAT WFDC5 WFDC12 PELO TIMM17A NGLY1 ENGASE YWHAB GUSB RAB28 LAP3 RAB17 MDH2 MDH1 ADH4 PITPNM1 ADH1B SLC25A1 NSL1 ISYNA1 PRDX6 PRCP
LGALS4 SLC5A4 ARHGEF16 TMBIM4 MRPL58 FH GCNT4 TXN AMY1B AMY1C AMY1A GCNT1 GCNT2 HEXD BTNL2 IDH2 PGD NME3 NME4 DECR1 SCP2 SMAD4 CSN1S1 DAD1 SDHB
CST4 POLI MED25 PCK2 NOTCH1 TPI1 PCK1 SOD2 CTSB MAEA GSS PHB2 GAA DSPP HAND1 ACP3 IDH1 NME2 GPI H4C4 H4C14 H4C11 H4C9 H4C3 H4C5
H4C6 H4C1 H4C15 H4C8 H4C2 H4C12 H4C16 H4C13 SCGB1A1 ATP11A MYB
